infantile onset multisystem autoimmune disease 2
Danio rerio, Alliance of Genome Resources disease annotations

An infantile onset multisystem autoimmune disease that has material basis in compound heterozygous mutation in the ZAP70 gene on chromosome 2q12.

Identifier: DOID:0061161
Synonyms: ADMIO2
Parent terms: is a autosomal recessive disease; is a infantile onset multisystem autoimmune disease
Evidence codes: IEA electronic annotation

Associated genes (1):
- zap70 (zeta chain of T cell receptor associated protein kinase 70): implicated via orthology, IEA based on ZAP70 (Hsa)
